# TSHZ2 (teashirt zinc finger homeobox 2)

Organism: Homo sapiens
Source: ChEA3 tissue library, endocrine glands
Content: genes co-expressed with the factor in samples of this tissue

Co-expressed genes (300):
PLD1 DDR2 ASTN1 TNXB C2CD2 RAPGEF4 GATA6 ABCA8 MCF2L2 ALDH2 CYP17A1 C7 VTN NDRG4 CYB561A3 ITGA8 SEMA6A CYP21A2 SLC37A2 GASK1B MYZAP ABCD1 APOE ZNF275 MYO7A
KCNJ5 CYP11B1 ST3GAL4 TBC1D4 TGFBR3 LAMC3 FADS2 SHISA8 SERPINA5 AOX1 PLTP TNXA COBLL1 RUNDC3B SERINC5 PDGFD NXPH1 DNER MAP3K15 PDGFRA EMILIN1 KCNK3 FAM43B IQSEC1 FBXL7
COQ8A MAP3K5 ASB13 STEAP4 EDNRB RDX FDXR SLC16A9 MTRNR2L12 ZEB2 PLBD2 PRKCA ALDH1L1 TCF4 AS3MT SLC23A2 KLF14 STON1 CCDC69 MTRNR2L8 HGF STAB1 NFASC MBNL3 CYP2W1
C4B RNF150 LONP1 ALAS1 CBLN4 ATRNL1 PDZRN3 NR5A1 KLHL4 PHACTR2 SLC47A1 BABAM2 CEACAM1 KIF26A MTRNR2L1 SDC3 AVPR1A PGM5 HS6ST1 WNK3 ADGRV1 PPP1R3G C1R MED12 DGAT1
CNTN1 IGSF11 FBLN5 RNF144A DGKG H6PD SLC40A1 SH3RF3 ADAMTSL2 AGTR1 CYP11A1 KCNN2 SIMC1 PLCL2 TM7SF2 CCN4 SSTR5 PTPRH GRAMD1B DPYSL2 SLITRK4 RORA CYB5B AOC3 ACACB
CALN1 ERN1 SCARB1 ADH1B CSDC2 KCNK2 CHRNA3 AADAC GSTA1 SCAP FAM163B SPON2 CDKN1C CHST6 CILK1 LYVE1 DAAM2 KIAA1958 C3 PLEKHA5 TMEM252 SLC46A1 ABCB1 ZFHX4 ITGA1
EPB41L1 RP11-485B17.10 NPTX2 SNX21 CYP11B2 SH3PXD2B MAN1A1 MTA3 C1S RGN GNS SLCO2B1 RIMS2 ST3GAL2 GPC1 VAT1L NQO2 C11orf96 ROBO1 SLC6A2 SIGLEC8 ATP2B3 CTD-2311M21.2 RAB31 HSPG2
MASP1 HEPH PAPSS2 EPHX1 CIMIP2B C4BPAP2 SVEP1 SLC35F5 MEIS1 ADAMTS2 FAM222A SOAT1 C6 NADK DCN SORCS3 NEURL1B F8 C1RL MROH2B IREB2 FOSL2 STAR RP1-209B5.2 INSR
RP11-576C12.1 MINAR1 KNDC1 STAT5A CYYR1 RBM22P3 DDI1 LRRC32 PDE8A DHCR24 GPAM TMEM150C SYBU LDHAL6DP FRRS1L GAREM1 WFDC1 PIRT HOXC8 SEPTIN4 BCO2 SEZ6L MRAS SELENOP SCD5
TLR4 KCNA4 SIGLEC11 PHOX2B FHL5 TMOD1 FDX1 ALKAL2 BST2 MOCOS CD14 PNMA8B RP11-433O3.1 RFTN2 RP11-287J9.1 ZNF652 EPHX2 MRC1 LRP1 HAND1 NRCAM TIMP4 TRIM24 S1PR3 LUZP2
DPP10 SSTR2 HTR2B AKR1B1 FAM135B CPN2 PDE2A NR0B1 RGS7BP GPIHBP1 IGSF10 CYP21A1P PTGIR METTL8 HHIP SLC2A5 AGFG2 RERG CDH19 RP11-367O10.1 SHC3 ITIH4 TMEM97 SREBF1 HMBOX1
CRISPLD2 SV2B MGARP CCN3 APCDD1 PLSCR4 SBSPON DDC HOXA5 QPRT MAPK4 PRKAR2B CACNA1E RASSF2 LRRTM3 TXN2 INMT COLEC11 NID1 NPTX1 CSF1R AC104651.3 WHRN KIAA0930 RP11-673D15.7
